Organism: Homo sapiens
Source: Human Protein Atlas (part 2 of 2)

Genes, continued:
- INKA1: (cell type enhanced, 124.8 nCPM)
- IQGAP3: (cell type enhanced, 39.2 nCPM)
- IRAK2: (cell type enhanced, 315.4 nCPM)
- IRF5: (cell type enhanced, 48.1 nCPM)
- IRX6: (cell type enhanced, 12.7 nCPM)
- ITGAD: (group enriched, 54.3 nCPM)
- ITGAM: (cell type enhanced, 229.9 nCPM)
- ITGAX: (cell type enhanced, 557.7 nCPM)
- ITGB2: (cell type enhanced, 613.7 nCPM)
- JAML: (cell type enhanced, 203.1 nCPM)
- JARID2 (jumonji and AT-rich interaction domain containing 2): (cell type enhanced, 2368.8 nCPM)
- JDP2: (cell type enhanced, 321.4 nCPM)
- KBTBD8: (cell type enhanced, 26.7 nCPM)
- KCNAB2: (cell type enhanced, 181.4 nCPM)
- KCNE1: (group enriched, 191.5 nCPM)
- KCNE3: (cell type enhanced, 133.2 nCPM)
- KCNE5: (group enriched, 23.7 nCPM)
- KCNJ10: (cell type enhanced, 40.0 nCPM)
- KCNJ2: (cell type enhanced, 92.2 nCPM)
- KCNJ5: (cell type enhanced, 133.7 nCPM)
- KCTD12: (cell type enhanced, 523.7 nCPM)
- KIAA0930: (cell type enhanced, 151.5 nCPM)
- KIF11: (group enriched, 256.8 nCPM)
- KIF14: (cell type enhanced, 181.7 nCPM)
- KIF15: (group enriched, 36.3 nCPM)
- KIF18A (kinesin family member 18A): (cell type enhanced, 93.4 nCPM)
- KIF18B: (cell type enhanced, 73.8 nCPM)
- KIF20A: (cell type enhanced, 39.1 nCPM)
- KIF20B: (cell type enhanced, 233.5 nCPM)
- KIF23: (cell type enhanced, 74.3 nCPM)
- KIF4A: (cell type enhanced, 107.6 nCPM)
- KIFC1: (cell type enhanced, 23.4 nCPM)
- KLHL15: (cell type enhanced, 130.4 nCPM)
- KLHL6: (cell type enhanced, 134.5 nCPM)
- KMO: (cell type enhanced, 288.9 nCPM)
- KNL1: (cell type enhanced, 210.6 nCPM)
- KNTC1: (cell type enhanced, 102.4 nCPM)
- KYNU: (cell type enhanced, 1977.3 nCPM)
- LAMTOR2: (cell type enhanced, 576.6 nCPM)
- LAP3: (cell type enhanced, 374.7 nCPM)
- LAPTM5: (cell type enhanced, 1235.7 nCPM)
- LBR: (group enriched, 357.3 nCPM)
- LFNG: (cell type enhanced, 79.2 nCPM)
- LGALS9: (cell type enhanced, 313.6 nCPM)
- LGMN: (cell type enriched, 2621.1 nCPM)
- LILRA1: (group enriched, 10.7 nCPM)
- LILRA2: (group enriched, 16.9 nCPM)
- LILRA5: (group enriched, 11.9 nCPM)
- LILRA6 (leukocyte immunoglobulin like receptor A6): (cell type enhanced, 3.2 nCPM)
- LILRB1: (group enriched, 22.1 nCPM)
- LILRB2 (leukocyte immunoglobulin like receptor B2): (cell type enhanced, 37.8 nCPM)
- LILRB3: (group enriched, 21.0 nCPM)
- LILRB5: (cell type enriched, 14.0 nCPM)
- LIMD2: (cell type enhanced, 5.1 nCPM)
- LIPA: (group enriched, 1525.1 nCPM)
- LIPN: (group enriched, 79.7 nCPM)
- LMNB1: (cell type enhanced, 317.4 nCPM)
- LONRF3: (cell type enhanced, 159.7 nCPM)
- LOXL3: (cell type enhanced, 40.8 nCPM)
- LPAR5: (cell type enhanced, 81.8 nCPM)
- LPXN: (cell type enhanced, 366.5 nCPM)
- LRRC25 (leucine rich repeat containing 25): (cell type enhanced, 131.2 nCPM)
- LRRC39: (group enriched, 246.8 nCPM)
- LRRC4: (cell type enhanced, 46.7 nCPM)
- LRRC74BNL: (cell type enriched, 1.0 nCPM)
- LSP1: (cell type enhanced, 30.7 nCPM)
- LST1: (group enriched, 966.5 nCPM)
- LY86: (group enriched, 230.3 nCPM)
- LY96: (group enriched, 1097.7 nCPM)
- LYST: (cell type enhanced, 1213.5 nCPM)
- LYVE1: (group enriched, 1969.3 nCPM)
- LYZ: (cell type enhanced, 20027.1 nCPM)
- MAF: (cell type enhanced, 904.0 nCPM)
- MAFB (MAF bZIP transcription factor B): (cell type enhanced, 1002.4 nCPM)
- MANBA: (cell type enhanced, 536.5 nCPM)
- MAP1LC3C: (cell type enhanced, 3.1 nCPM)
- MAP2K1: (cell type enhanced, 1194.8 nCPM)
- MAP3K8: (cell type enhanced, 842.3 nCPM)
- MAPK14: (group enriched, 731.2 nCPM)
- MARCO: (cell type enriched, 4067.9 nCPM)
- MCM10: (cell type enhanced, 47.7 nCPM)
- MCM4: (cell type enhanced, 123.6 nCPM)
- MCM6 (minichromosome maintenance complex component 6): (cell type enhanced, 94.8 nCPM)
- MCOLN1: (cell type enhanced, 136.3 nCPM)
- MCTP1 (multiple C2 and transmembrane domain containing 1): (cell type enhanced, 1181.2 nCPM)
- ME1: (cell type enhanced, 530.9 nCPM)
- MELK: (cell type enhanced, 117.7 nCPM)
- MERTK: (cell type enhanced, 732.8 nCPM)
- MFSD1: (cell type enhanced, 578.0 nCPM)
- MGAT1: (cell type enhanced, 534.4 nCPM)
- MILR1: (cell type enhanced, 144.8 nCPM)
- MIS18BP1: (cell type enhanced, 489.8 nCPM)
- MKI67: (cell type enhanced, 752.7 nCPM)
- MKNK1: (cell type enhanced, 367.7 nCPM)
- MLKL (mixed lineage kinase domain like pseudokinase): (cell type enhanced, 69.4 nCPM)
- MMP19 (matrix metallopeptidase 19): (cell type enhanced, 271.9 nCPM)
- MNDA: (group enriched, 1201.1 nCPM)
- MPEG1: (group enriched, 582.1 nCPM)
- MPO: (group enriched, 2629.0 nCPM)
- MPP1: (cell type enhanced, 412.4 nCPM)
- MPV17: (cell type enhanced, 200.7 nCPM)
- MRC1: (cell type enhanced, 1040.9 nCPM)
- MRO: (cell type enhanced, 34.8 nCPM)
- MS4A3: (group enriched, 18.9 nCPM)
- MS4A4A: (cell type enhanced, 866.0 nCPM)
- MS4A4E: (group enriched, 330.0 nCPM)
- MS4A6A: (cell type enriched, 3074.7 nCPM)
- MS4A7: (cell type enriched, 869.1 nCPM)
- MSR1: (cell type enhanced, 1199.1 nCPM)
- MTSS1: (cell type enhanced, 1042.3 nCPM)
- MYD88: (cell type enhanced, 111.1 nCPM)
- MYMX: (cell type enhanced, 4.1 nCPM)
- MYO1G: (cell type enhanced, 154.3 nCPM)
- MYO9B: (cell type enhanced, 883.5 nCPM)
- MYZAP (myocardial zonula adherens protein): (cell type enhanced, 1.0 nCPM)
- NAGA: (cell type enhanced, 116.9 nCPM)
- NCAPD2: (cell type enhanced, 159.2 nCPM)
- NCAPG: (cell type enhanced, 138.3 nCPM)
- NCAPG2: (cell type enhanced, 197.4 nCPM)
- NCAPH: (cell type enhanced, 89.9 nCPM)
- NCF4: (group enriched, 352.2 nCPM)
- NCKAP1L (NCK associated protein 1 like): (cell type enhanced, 260.3 nCPM)
- NDC80: (cell type enhanced, 101.4 nCPM)
- NDST3: (cell type enhanced, 518.6 nCPM)
- NECAP2 (NECAP endocytosis associated 2): (cell type enhanced, 188.8 nCPM)
- NEIL3: (cell type enhanced, 67.9 nCPM)
- NEURL2: (cell type enhanced, 62.3 nCPM)
- NFKB1 (nuclear factor kappa B subunit 1): (cell type enhanced, 2370.6 nCPM)
- NHLH1 (nescient helix-loop-helix 1): (cell type enhanced, 3.1 nCPM)
- NINJ1: (cell type enhanced, 1040.5 nCPM)
- NLRP3: (group enriched, 259.6 nCPM)
- NOCT: (cell type enhanced, 266.4 nCPM)
- NOD2: (cell type enhanced, 61.3 nCPM)
- NOP10: (cell type enhanced, 1115.1 nCPM)
- NPL: (cell type enhanced, 1197.9 nCPM)
- NR1H3: (cell type enhanced, 226.5 nCPM)
- NRM: (cell type enhanced, 1.7 nCPM)
- NRP1 (neuropilin 1): (cell type enhanced, 616.3 nCPM)
- NRP2: (cell type enhanced, 377.9 nCPM)
- NTSR1: (cell type enhanced, 15.2 nCPM)
- NUDT16: (cell type enhanced, 224.5 nCPM)
- NUSAP1 (nucleolar and spindle associated protein 1): (cell type enhanced, 12.1 nCPM)
- NUTM2F: (cell type enhanced, 1.0 nCPM)
- OAS2: (cell type enhanced, 33.8 nCPM)
- OCM: (cell type enhanced, 3.1 nCPM)
- ODAD3: (cell type enhanced, 109.7 nCPM)
- OIT3: (cell type enhanced, 14.3 nCPM)
- OLFML2B: (cell type enhanced, 75.8 nCPM)
- OLR1: (group enriched, 615.5 nCPM)
- OR10K1 (olfactory receptor family 10 subfamily K member 1): (cell type enhanced, 1.0 nCPM)
- OR1A1: (cell type enhanced, 1.0 nCPM)
- OR2B11: (group enriched, 3.1 nCPM)
- ORAI3: (cell type enhanced, 8.8 nCPM)
- ORC1: (cell type enhanced, 37.6 nCPM)
- OSCAR: (cell type enhanced, 11.6 nCPM)
- OTOA: (cell type enriched, 51.6 nCPM)
- P2RX4: (cell type enhanced, 171.8 nCPM)
- P2RY13: (group enriched, 261.4 nCPM)
- P2RY8: (cell type enhanced, 213.1 nCPM)
- PABPC4: (cell type enhanced, 565.7 nCPM)
- PAPSS2: (cell type enhanced, 493.4 nCPM)
- PARPBP: (cell type enhanced, 100.7 nCPM)
- PARVG: (cell type enhanced, 142.8 nCPM)
- PCDH12: (group enriched, 83.5 nCPM)
- PDE1B: (cell type enhanced, 33.8 nCPM)
- PDGFB: (cell type enhanced, 71.4 nCPM)
- PEPD: (cell type enhanced, 394.7 nCPM)
- PFN1: (cell type enhanced, 4932.2 nCPM)
- PHF19 (PHD finger protein 19): (cell type enhanced, 81.5 nCPM)
- PI4K2A: (cell type enhanced, 57.1 nCPM)
- PIF1: (cell type enhanced, 21.0 nCPM)
- PIK3AP1: (cell type enhanced, 481.9 nCPM)
- PIK3R5: (cell type enhanced, 812.2 nCPM)
- PIMREG: (cell type enhanced, 21.6 nCPM)
- PKD2L1: (cell type enhanced, 30.7 nCPM)
- PLA2G15: (cell type enhanced, 205.4 nCPM)
- PLA2G2D: (group enriched, 6.1 nCPM)
- PLA2G7 (phospholipase A2 group VII): (cell type enriched, 504.3 nCPM)
- PLAUR (plasminogen activator, urokinase receptor): (cell type enhanced, 2786.3 nCPM)
- PLCB2: (cell type enhanced, 60.9 nCPM)
- PLD3: (cell type enhanced, 671.9 nCPM)
- PLK1: (cell type enhanced, 108.1 nCPM)
- PLK4: (cell type enhanced, 47.4 nCPM)
- PLPPR3 (phospholipid phosphatase related 3): (cell type enhanced, 24.3 nCPM)
- PLTP: (cell type enriched, 3538.9 nCPM)
- PLXND1: (cell type enhanced, 154.3 nCPM)
- PMP22: (cell type enhanced, 1289.5 nCPM)
- PNPLA6: (cell type enhanced, 123.0 nCPM)
- POLQ: (cell type enhanced, 216.6 nCPM)
- POU2F2: (cell type enhanced, 259.0 nCPM)
- PPIF: (cell type enhanced, 307.8 nCPM)
- PPM1M: (cell type enhanced, 46.8 nCPM)
- PPP1R9B: (cell type enhanced, 60.5 nCPM)
- PPT1: (cell type enhanced, 549.4 nCPM)
- PRAM1 (PML-RARA regulated adaptor molecule 1): (group enriched, 174.9 nCPM)
- PRC1: (cell type enhanced, 55.3 nCPM)
- PRCP: (cell type enhanced, 375.1 nCPM)
- PRG3: (cell type enriched, 13.4 nCPM)
- PRR11: (cell type enhanced, 44.0 nCPM)
- PRSS36: (group enriched, 34.7 nCPM)
- PRTN3: (group enriched, 320.2 nCPM)
- PSAP: (cell type enhanced, 3369.9 nCPM)
- PTAFR: (cell type enhanced, 146.6 nCPM)
- PTGER2: (cell type enhanced, 98.4 nCPM)
- PTGS2: (cell type enhanced, 659.0 nCPM)
- PTK2B: (cell type enhanced, 590.0 nCPM)
- PTPN6: (cell type enhanced, 268.1 nCPM)
- PTPRE: (cell type enhanced, 700.0 nCPM)
- PTX3: (cell type enhanced, 134.3 nCPM)
- PWP2: (cell type enhanced, 9.2 nCPM)
- PYCARD: (cell type enhanced, 539.7 nCPM)
- PYGL (glycogen phosphorylase L): (cell type enhanced, 436.6 nCPM)
- RAB20: (cell type enhanced, 411.0 nCPM)
- RAB31: (cell type enhanced, 1014.6 nCPM)
- RAB32: (cell type enhanced, 558.6 nCPM)
- RAB39A: (cell type enhanced, 40.0 nCPM)
- RAB3IL1: (cell type enhanced, 146.1 nCPM)
- RAB42: (cell type enriched, 161.0 nCPM)
- RAB44: (cell type enhanced, 54.0 nCPM)
- RACGAP1: (cell type enhanced, 105.7 nCPM)
- RAD51AP1: (cell type enhanced, 65.3 nCPM)
- RASGEF1B: (cell type enhanced, 1407.2 nCPM)
- RASSF4: (cell type enhanced, 285.5 nCPM)
- RBL1: (cell type enhanced, 169.3 nCPM)
- RBP7: (group enriched, 987.0 nCPM)
- RBPJ: (group enriched, 4704.0 nCPM)
- RCSD1: (cell type enhanced, 346.4 nCPM)
- RELT: (cell type enhanced, 86.2 nCPM)
- RENBP: (cell type enhanced, 301.2 nCPM)
- RFPL4A: (cell type enhanced, 1.2 nCPM)
- RFX8: (cell type enhanced, 34.4 nCPM)
- RGL1: (cell type enhanced, 522.7 nCPM)
- RGS1: (cell type enhanced, 789.5 nCPM)
- RGS10: (cell type enhanced, 876.2 nCPM)
- RGS19: (cell type enhanced, 160.5 nCPM)
- RHBDF2: (cell type enhanced, 138.9 nCPM)
- RHOG: (cell type enhanced, 415.1 nCPM)
- RIN3: (cell type enhanced, 537.5 nCPM)
- RIPK2: (cell type enhanced, 382.3 nCPM)
- RNASE1: (group enriched, 3208.8 nCPM)
- RNASE2: (group enriched, 1013.4 nCPM)
- RNASE3 (ribonuclease A family member 3): (group enriched, 98.5 nCPM)
- RNASE6: (group enriched, 594.4 nCPM)
- RNF135: (cell type enhanced, 150.7 nCPM)
- RNF144B: (cell type enhanced, 1203.4 nCPM)
- RP2: (cell type enhanced, 175.1 nCPM)
- RPP25: (cell type enhanced, 154.4 nCPM)
- RRM2 (ribonucleotide reductase regulatory subunit M2): (cell type enhanced, 409.0 nCPM)
- RRP12: (cell type enhanced, 319.4 nCPM)
- RUFY4: (cell type enhanced, 32.8 nCPM)
- RUMY2: (cell type enhanced, 13.3 nCPM)
- RUMY4: (cell type enhanced, 8.7 nCPM)
- S100A1: (group enriched, 449.1 nCPM)
- S100A4 (S100 calcium binding protein A4): (cell type enhanced, 3838.6 nCPM)
- S100Z: (cell type enhanced, 81.6 nCPM)
- SAMHD1: (cell type enhanced, 510.5 nCPM)
- SAP30: (cell type enhanced, 174.3 nCPM)
- SAPCD2 (suppressor APC domain containing 2): (cell type enhanced, 41.3 nCPM)
- SARM1: (cell type enhanced, 55.3 nCPM)
- SASH3: (cell type enhanced, 66.2 nCPM)
- SCIMP: (group enriched, 223.4 nCPM)
- SCN1B: (cell type enhanced, 90.2 nCPM)
- SCN9A: (cell type enhanced, 347.3 nCPM)
- SDC3: (cell type enhanced, 597.5 nCPM)
- SDS: (group enriched, 155.8 nCPM)
- SECTM1: (cell type enhanced, 80.6 nCPM)
- SELENOP: (group enriched, 3992.0 nCPM)
- SEMA6B: (cell type enhanced, 174.6 nCPM)
- SERPINB2: (group enriched, 219.3 nCPM)
- SERPINB8: (cell type enhanced, 107.2 nCPM)
- SERPINB9: (cell type enhanced, 690.8 nCPM)
- SGO1: (cell type enhanced, 66.8 nCPM)
- SGO2: (cell type enhanced, 153.6 nCPM)
- SH2B3: (cell type enhanced, 274.7 nCPM)
- SH3BP2: (cell type enhanced, 133.2 nCPM)
- SH3TC1: (cell type enhanced, 115.8 nCPM)
- SHCBP1: (cell type enhanced, 127.1 nCPM)
- SHE: (cell type enhanced, 74.8 nCPM)
- SIGLEC1: (cell type enriched, 296.2 nCPM)
- SIGLEC10: (cell type enhanced, 139.4 nCPM)
- SIGLEC12: (cell type enhanced, 10.5 nCPM)
- SIGLEC14: (group enriched, 4.1 nCPM)
- SIGLEC15: (cell type enhanced, 18.2 nCPM)
- SIGLEC16: (group enriched, 24.6 nCPM)
- SIGLEC7: (cell type enriched, 91.2 nCPM)
- SIGLEC8: (group enriched, 38.9 nCPM)
- SIGLEC9: (group enriched, 92.6 nCPM)
- SIPA1L1: (cell type enhanced, 2647.2 nCPM)
- SIRPA: (cell type enhanced, 215.2 nCPM)
- SIRPB2 (signal regulatory protein beta 2): (cell type enhanced, 97.7 nCPM)
- SKA1: (cell type enhanced, 4.4 nCPM)
- SKA3: (cell type enhanced, 37.8 nCPM)
- SLAMF1: (cell type enhanced, 43.1 nCPM)
- SLAMF8: (group enriched, 37.7 nCPM)
- SLC11A1: (group enriched, 688.8 nCPM)
- SLC15A3: (cell type enhanced, 125.4 nCPM)
- SLC16A10 (solute carrier family 16 member 10): (cell type enhanced, 548.4 nCPM)
- SLC16A6: (cell type enhanced, 275.5 nCPM)
- SLC18B1: (cell type enhanced, 158.2 nCPM)
- SLC28A1: (group enriched, 123.5 nCPM)
- SLC2A3 (solute carrier family 2 member 3): (cell type enhanced, 1083.6 nCPM)
- SLC2A6: (cell type enhanced, 5.7 nCPM)
- SLC2A8: (cell type enhanced, 139.2 nCPM)
- SLC31A2: (cell type enhanced, 204.0 nCPM)
- SLC37A2: (cell type enhanced, 91.8 nCPM)
- SLC38A6: (cell type enhanced, 185.9 nCPM)
- SLC40A1: (group enriched, 3944.9 nCPM)
- SLC46A1: (cell type enhanced, 60.5 nCPM)
- SLC66A1: (cell type enhanced, 60.5 nCPM)
- SLC7A7: (cell type enhanced, 637.5 nCPM)
- SLC9A9: (cell type enhanced, 1255.6 nCPM)
- SLCO2B1: (group enriched, 467.4 nCPM)
- SLFN11: (cell type enhanced, 101.9 nCPM)
- SMC2: (cell type enhanced, 185.1 nCPM)
- SMC4: (cell type enhanced, 495.2 nCPM)
- SMIM29 (small integral membrane protein 29): (cell type enhanced, 153.2 nCPM)
- SMIM30: (cell type enhanced, 353.7 nCPM)
- SMIM35: (cell type enhanced, 38.9 nCPM)
- SMPDL3A: (cell type enhanced, 293.1 nCPM)
- SNX10: (cell type enhanced, 413.0 nCPM)
- SNX18 (sorting nexin 18): (cell type enhanced, 155.8 nCPM)
- SNX2 (sorting nexin 2): (cell type enhanced, 683.0 nCPM)
- SNX20: (cell type enhanced, 32.1 nCPM)
- SNX3 (sorting nexin 3): (cell type enhanced, 1602.4 nCPM)
- SNX5 (sorting nexin 5): (cell type enhanced, 301.3 nCPM)
- SNX8: (cell type enhanced, 215.4 nCPM)
- SOWAHD: (group enriched, 20.6 nCPM)
- SPDL1: (cell type enhanced, 69.0 nCPM)
- SPI1: (group enriched, 502.2 nCPM)
- SPIC: (cell type enriched, 61.5 nCPM)
- SPNS3: (cell type enhanced, 82.0 nCPM)
- SPP1: (cell type enriched, 104895.0 nCPM)
- SPRED1: (cell type enhanced, 404.7 nCPM)
- SPSB4: (cell type enhanced, 59.4 nCPM)
- SRGN: (cell type enhanced, 5947.1 nCPM)
- ST20-MTHFS: (cell type enhanced, 3.2 nCPM)
- STAB1: (cell type enriched, 341.7 nCPM)
- STARD8 (StAR related lipid transfer domain containing 8): (cell type enhanced, 45.1 nCPM)
- STIL: (cell type enhanced, 96.9 nCPM)
- STK10: (cell type enhanced, 649.2 nCPM)
- STX11: (cell type enhanced, 490.1 nCPM)
- SUCNR1: (cell type enhanced, 120.9 nCPM)
- SYK: (cell type enhanced, 604.3 nCPM)
- TACC3: (cell type enhanced, 201.6 nCPM)
- TAS2R5: (cell type enhanced, 1.0 nCPM)
- TASL (TLR adaptor interacting with endolysosomal SLC15A4): (cell type enhanced, 149.0 nCPM)
- TBC1D16: (cell type enhanced, 263.4 nCPM)
- TBXAS1: (cell type enhanced, 892.9 nCPM)
- TCHH: (cell type enhanced, 72.8 nCPM)
- TCIRG1: (cell type enhanced, 135.2 nCPM)
- TCN2: (group enriched, 221.4 nCPM)
- TET2: (cell type enhanced, 956.9 nCPM)
- TEX14: (cell type enhanced, 729.8 nCPM)
- TFEC: (cell type enhanced, 218.1 nCPM)
- TFPT: (cell type enhanced, 154.3 nCPM)
- TGFBI: (cell type enhanced, 387.4 nCPM)
- THAP2: (cell type enhanced, 108.0 nCPM)
- THBD: (cell type enhanced, 278.0 nCPM)
- THBS1: (cell type enhanced, 2455.1 nCPM)
- THEMIS2: (cell type enhanced, 193.7 nCPM)
- TICRR (TOPBP1 interacting checkpoint and replication regulator): (cell type enhanced, 34.5 nCPM)
- TLR1 (toll like receptor 1): (group enriched, 159.9 nCPM)
- TLR4: (cell type enhanced, 1.3 nCPM)
- TLR6: (cell type enhanced, 1.0 nCPM)
- TLR7: (group enriched, 47.7 nCPM)
- TM2D2 (TM2 domain containing 2): (cell type enhanced, 424.7 nCPM)
- TM6SF1: (cell type enhanced, 89.7 nCPM)
- TMC6: (cell type enhanced, 156.8 nCPM)
- TMEM106A: (cell type enhanced, 107.9 nCPM)
- TMEM132E: (cell type enhanced, 11.3 nCPM)
- TMEM150B (transmembrane protein 150B): (cell type enhanced, 19.5 nCPM)
- TMEM170B: (cell type enhanced, 176.1 nCPM)
- TMEM26: (cell type enhanced, 166.0 nCPM)
- TMEM273: (cell type enhanced, 193.7 nCPM)
- TMEM86A: (cell type enhanced, 67.0 nCPM)
- TMIGD3 (transmembrane and immunoglobulin domain containing 3): (group enriched, 524.7 nCPM)
- TMPO: (cell type enhanced, 510.5 nCPM)
- TMSB4X: (cell type enhanced, 36355.5 nCPM)
- TMT1B: (cell type enhanced, 166.6 nCPM)
- TNFAIP6: (cell type enhanced, 382.1 nCPM)
- TNFRSF1B: (cell type enhanced, 897.7 nCPM)
- TNFSF13B: (cell type enhanced, 257.5 nCPM)
- TNFSF18: (cell type enhanced, 32.0 nCPM)
- TNFSF8: (cell type enhanced, 64.7 nCPM)
- TNIP3: (cell type enhanced, 199.8 nCPM)
- TOP2A: (cell type enhanced, 686.4 nCPM)
- TOPBP1: (cell type enhanced, 170.4 nCPM)
- TOR2A: (cell type enhanced, 76.9 nCPM)
- TPX2: (cell type enhanced, 274.1 nCPM)
- TRAF1: (cell type enhanced, 238.6 nCPM)
- TREM2: (cell type enriched, 979.9 nCPM)
- TRIM14: (cell type enhanced, 294.1 nCPM)
- TRIM47: (cell type enhanced, 106.9 nCPM)
- TROAP: (cell type enhanced, 44.7 nCPM)
- TRPM2: (cell type enhanced, 113.2 nCPM)
- TSPAN4 (tetraspanin 4): (cell type enhanced, 365.7 nCPM)
- TTYH3 (tweety family member 3): (cell type enhanced, 283.9 nCPM)
- TUBA1B: (cell type enhanced, 3042.0 nCPM)
- TYMP: (cell type enhanced, 586.6 nCPM)
- TYMS: (cell type enhanced, 198.2 nCPM)
- TYROBP: (cell type enhanced, 3768.1 nCPM)
- UAP1L1: (cell type enhanced, 31.8 nCPM)
- UBE2L6: (cell type enhanced, 195.8 nCPM)
- UCP2: (cell type enhanced, 658.5 nCPM)
- UHRF1: (cell type enhanced, 77.1 nCPM)
- VAMP5: (cell type enhanced, 465.3 nCPM)
- VAMP8: (cell type enhanced, 1456.6 nCPM)
- VAT1: (cell type enhanced, 199.7 nCPM)
- VCAM1 (vascular cell adhesion molecule 1): (group enriched, 1797.7 nCPM)
- VCAN: (group enriched, 3415.3 nCPM)
- VENTX: (group enriched, 14.7 nCPM)
- VSIG4: (cell type enriched, 2052.5 nCPM)
- WARS1: (cell type enhanced, 301.0 nCPM)
- WAS: (cell type enhanced, 174.0 nCPM)
- WASH6P: (cell type enhanced, 40.0 nCPM)
- WDHD1: (cell type enhanced, 79.5 nCPM)
- WDR76: (cell type enhanced, 70.1 nCPM)
- WDR91: (cell type enhanced, 84.7 nCPM)
- ZC3H12D: (cell type enhanced, 28.7 nCPM)
- ZEB2: (cell type enhanced, 3291.2 nCPM)
- ZGLP1: (cell type enhanced, 18.4 nCPM)
- ZKSCAN4: (cell type enhanced, 33.8 nCPM)
- ZNF267: (cell type enhanced, 280.1 nCPM)
- ZNF367: (cell type enhanced, 73.8 nCPM)
- ZNF695 (zinc finger protein 695): (cell type enhanced, 1.0 nCPM)
- ZNF697: (cell type enhanced, 42.2 nCPM)

Gene class: Elevated expression in Mononuclear phagocytes (cell type group)
